Organism: Homo sapiens
Source: Harmonizome dataset DisGeNET Gene-Disease Associations
Set type: disease
Association: gene-disease associations curated from genetic association studies
Measurement: genetic association by data aggregation from genome-wide association and other genetic association studies

Genes (1020):
ABCB1, ACACA, ACAD8, ACE, ACHE, ACKR3, ACSL4, ADA2, ADAMTS2, ADCY5, ADCYAP1, ADCYAP1R1, ADGRV1, ADH1B, ADIPOQ, ADIPOR1, ADM, ADNP, ADORA1, ADORA2A, ADRA1A, ADRA2B, ADRB2, AGBL2, AGRP,
AGT, AGTR1, AGTR2, AHI1, AIFM1, AIP, AKR1C1, AKR1C3, AKT1, ALB, ALDH1A1, ALDH1L1, ALDH2, ALDH5A1, ALLC, ALOX15, ALPL, ALYREF, AMD1, AMY1A, AMY1B, AMY1C, ANG, ANGPT1, ANGPT2,
ANK3, ANKK1, ANOS1, ANXA11, AOAH, APC, APLN, APOBEC3C, APOE, APP, AR, ARC, AREL1, ARHGAP24, ARHGAP27, ARHGEF9, ARID2, ARSA, ARSD, ARSG, ARSI, ARVCF, AS3MT, ASB1, ASCC2,
ASH1L, ASIC1, ASIC4, ASXL1, ASXL3, ATF7IP, ATM, ATP1A2, ATP1A3, ATXN2, AVP, AVPR1A, AVPR1B, B2M, B3GAT1, BAG3, BAIAP2, BAIAP3, BATF2, BAZ1B, BCAR1, BCHE, BCL11B, BCL2, BDNF,
BLOC1S4, BMPR1A, BMS1, BNIP3, BPI, BPIFA2, BPTF, BRCA1, BRCA2, BRS3, BTG3, C1QL1, C9orf72, CACHD1, CACNA1A, CACNA1C, CACNA1H, CACYBP, CADM2, CALCA, CALM1, CALM2, CALM3, CAMK2G, CAMKK2,
CAPS2, CARTPT, CASKIN1, CASP1, CASP2, CASP8AP2, CASR, CAST, CAT, CBLIF, CBLN2, CBLN4, CC2D1A, CCHCR1, CCK, CCKAR, CCKBR, CCL11, CCL3, CCL4, CCNF, CCR2, CD160, CD226, CD274,
CD34, CD6, CDCA8, CDH23, CDK13, CDK5, CDKL5, CDKN2A, CELF4, CENPV, CEP78, CES2, CFAP410, CFH, CFI, CFP, CGA, CHCHD10, CHD7, CHDH, CHGA, CHMP2B, CHRM3, CHRNA2, CHRNA4,
CHRNA5, CHRNB2, CIAO3, CIB2, CIT, CITED2, CLCN4, CLIP2, CLN3, CLOCK, CLPB, CLRN1, CNNM2, CNP, CNR1, CNR2, CNTF, CNTN3, COMT, COPE, COQ2, COQ8A, CORT, CPAP, CPD,
CPEB1, CPLX1, CPM, CPOX, CPZ, CREB1, CREB3L1, CREM, CRH, CRHBP, CRHR1, CRHR2, CRP, CRYGD, CSF1, CSF1R, CSTA, CTNNB1, CTNNBL1, CTNND2, CTRL, CUX1, CXCL12, CXCL8, CXCR6,
CYBB, CYP17A1, CYP1A1, CYP1A2, CYP2B6, CYP2C19, CYP2D6, CYP2E1, DAO, DAP, DBH, DBI, DCLRE1C, DCTN1, DCX, DDC, DEAF1, DENND1A, DENND1B, DIO3, DISC1, DIXDC1, DKK1, DLGAP3, DLK2,
DLL1, DLX4, DLX5, DMTN, DNAH1, DNAJC6, DNASE1L3, DNMT1, DNMT3A, DOCK8, DPYSL2, DRD1, DRD2, DRD3, DRD4, DSCAM, DTD1, DTNBP1, DUSP2, DUSP26, DUSP6, DYRK1A, EAF2, EBPL, EDN1,
EDNRA, EEF1A2, EFHD2, EHMT1, EIF4E, EIF4EBP1, ELK3, ELN, ELP4, ENDOU, ENO1, ENPEP, EOMES, EP300, EPCAM, EPHA4, EPHA5, EPHB2, EPRS1, ERBB4, ERCC6L2, ESR1, ESR2, EXOSC6, EYA1,
EZH2, F2R, F9, FA2H, FAAH, FAM120A, FAN1, FAP, FAS, FASTK, FBN1, FBXO7, FDPS, FES, FGD1, FGF17, FGF2, FGF8, FGF9, FGFBP3, FGFR1, FGFR3, FIG4, FKBP4, FKBP5,
FLII, FLNA, FLNB, FLT4, FLVCR1, FMR1, FOLH1, FOS, FOXG1, FPR1, FST, FUS, FXR1, GABPA, GABRA1, GABRA2, GABRA5, GABRA6, GABRB3, GABRD, GABRG2, GABRQ, GAD1, GAD2, GAL,
GALNS, GALR2, GALR3, GAST, GATA4, GCG, GCH1, GDE1, GDNF, GFAP, GHRL, GHSR, GLA, GLE1, GLI2, GLI3, GLO1, GLP1R, GLT8D1, GM2A, GNA11, GNAS, GNB1, GNRH1, GNRHR,
GOLPH3, GP1BB, GPER1, GPHN, GPNMB, GPR101, GPR171, GPR26, GPR42, GPR55, GPX4, GRHL3, GRIA1, GRIA2, GRIK1, GRIN2A, GRM5, GRM8, GRN, GRP, GSK3B, GSR, GSTM1, GSTP1, GTF2I,
GTF2IRD1, GUCY2C, GYPA, HARS1, HBB, HCN1, HCRT, HCRTR1, HDAC2, HDAC4, HDAC8, HES1, HFE, HIRA, HIVEP2, HLA-B, HLA-DQA1, HLA-DQB1, HMBS, HMGN1, HNRNPA1, HNRNPH2, HNRNPU, HOMER1, HOMER2,
HOXB8, HOXD13, HPSE, HRAS, HS6ST1, HSD11B2, HSPG2, HTR1A, HTR1B, HTR2A, HTR2C, HTR3A, HTR6, HTR7, HTRA2, HTT, IDO1, IFNA2, IFNG, IFT122, IGF1, IGF1R, IGF2, IGFBP2, IGFBP3,
IGSF9B, IL10, IL13, IL15RA, IL17A, IL18, IL1A, IL1B, IL1R2, IL1RN, IL2, IL6, INA, INO80C, INPP5K, INSRR, IQSEC2, IRF6, ITIH1, ITIH3, JAG2, JAK2, JMJD1C, JPH3, JRK,
KANK2, KANSL1, KAT8, KCNIP3, KCNS1, KCTD17, KDM6B, KISS1, KISS1R, KLF6, KLK3, KMT2A, KMT2E, KPNA1, KPTN, KRAS, KRT7, LAMA1, LARP7, LAT2, LEF1, LEP, LEPR, LGALS3, LIMK1,
LINC02210-CRHR1, LIPA, LMLN, LMTK1, LOC102723971, LPA, LPAR2, LPP, LRRK2, LTBP3, LYPD6, MADD, MAGED1, MAGI1, MAGI2, MAOA, MAOB, MAP2K5, MAP6, MAPK3, MAPK8, MAPT, MATR3, MBD2, MBD5,
MBOAT4, MC1R, MC4R, MCHR1, MCIDAS, MCL1, MDK, MECP2, MEN1, MGLL, MIA, MIF, MKNK1, MLH1, MLH3, MLXIPL, MMAB, MME, MMP12, MMP2, MMP9, MOCOS, MPI, MPO, MSH2,
MSH6, MSMB, MSRA, MST1, MSTO1, MT-CO1, MT-CO2, MT-CO3, MT-ND1, MT-ND2, MT-ND4, MT-ND5, MT-ND6, MT3, MTCH2, MTHFR, MVD, MYD88, MYH9, MYO1H, MYO7A, MYT1, MZB1, NAGS, NANOS1,
NANS, NARS1, NBEAL2, NDP, NDRG2, NDST3, NEFH, NEK1, NEUROD2, NF2, NFASC, NFE2L2, NFIA, NFIX, NFKB2, NGF, NHS, NIPBL, NISCH, NKX2-1, NLGN2, NLGN3, NLGN4Y, NLRP1, NLRP3,
NONO, NOS1, NOTCH1, NPAS2, NPAS4, NPC1, NPEPPS, NPFF, NPPA, NPS, NPSR1, NPTN, NPTX2, NPY, NPY1R, NPY2R, NQO2, NR1D1, NR1H2, NR1I2, NR2F1, NR3C1, NR3C2, NR5A1, NRAS,
NRG1, NRG3, NSF, NSMF, NT5C2, NT5E, NTF3, NTNG1, NTNG2, NTRK2, NTRK3, NUCB2, NXF1, OAS3, OAT, OCA2, OCRL, OPN1SW, OPRK1, OPRM1, OPTN, OR2AG1, OSR1, OTP, OTX2,
OXT, OXTR, P2RX7, P4HB, P4HTM, PADI1, PAEP, PAFAH1B1, PAGR1, PAH, PAK3, PALM, PAM, PANX1, PARK7, PARP1, PAX6, PBX1, PC, PCCB, PCDH15, PCDH19, PCSK1N, PCYT1A, PDE10A,
PDE11A, PDE2A, PDE4A, PDE4B, PDE7B, PDGFB, PDIA2, PDSS1, PDZD7, PEG3, PELI1, PENK, PER1, PER3, PFN1, PHB2, PHF8, PHIP, PICALM, PIK3CA, PINK1, PITX2, PKD2L1, PLAG1, PLTP,
PLXNA2, PMEL, PMM2, PMS1, PMS2, PNN, PODXL, POLG, POLG2, POMC, PON1, PON2, PON3, PPARG, PPARGC1A, PPM1D, PPM1F, PPOX, PPP1R2C, PPP1R9B, PPP2R2B, PQBP1, PRDM6, PREP, PRKAR1A,
PRKAR1B, PRKN, PRL, PRND, PRNP, PRODH, PROK2, PROKR2, PROS1, PROX2, PRPH, PRRT2, PSAT1, PSEN1, PSEN2, PSMB6, PSMB8, PSMD12, PSMD9, PSMG1, PSPH, PSPN, PTCH1, PTEN, PTGS2,
PTK2B, PTK7, PTMA, PTPN22, PTPRZ1, PTPRZ2, PVALB, PYCARD, PYY, RAC1, RAD21, RAI1, RAPGEF3, RAPGEF4, RAPH1, RBFOX1, RBM14, RBM14-RBM4, RBM8A, RBX1, RCAN1, REG1A, REST, RFC2, RGS1,
RGS2, RIDA, RIT1, RLIM, RLN3, RNF103-CHMP3, RNF125, RPE65, RPS19, RPS20, RPS4Y1, RPS6KL1, RREB1, RRM2B, RSRC1, RYR1, S100A1, S100A10, S100A12, S100B, SART3, SAT1, SATB2, SCLY, SCN1A,
SCN1B, SCN2A, SCN9A, SCT, SDHD, SDS, SEC14L2, SEC24C, SELENBP1, SEMA4A, SEPHS1, SERPINA1, SERPINA5, SERPINB2, SERPINE1, SERPING1, SET, SETD2, SETD5, SF3B1, SGCA, SGCE, SGCZ, SHANK1, SHBG,
SIL1, SIRT1, SIRT6, SLC17A7, SLC17A8, SLC18A2, SLC1A1, SLC1A2, SLC1A3, SLC20A2, SLC22A2, SLC25A4, SLC26A1, SLC2A1, SLC32A1, SLC33A1, SLC35C1, SLC38A1, SLC38A3, SLC45A1, SLC50A1, SLC52A2, SLC6A1, SLC6A19, SLC6A2,
SLC6A3, SLC6A4, SLCO1B1, SLITRK5, SMC1A, SMC3, SMCP, SMIM20, SMPD1, SMR3A, SMS, SMUG1, SNAP91, SNCA, SND1, SOD1, SOSTDC1, SOX5, SPART, SPECC1L, SPHK1, SPI1, SPNS1, SPRING1, SPRY4,
SPX, SQSTM1, SRC, SRD5A1, SRPX, SRPX2, SST, SSTR4, STAB1, STAG2, STAT3, STIMATE, STIMATE-MUSTN1, STMN1, STUB1, STX16, STX1B, STX2, STXBP3, SYN3, SYNE1, SYNGR1, SYP, TAAR1, TAC1,
TAC3, TACR1, TACR3, TAF15, TAFA2, TAL1, TAOK2, TARDBP, TBK1, TBL2, TBX1, TBX4, TCF20, TCOF1, TDO2, TENM1, TET1, TET2, TG, TGFA, TGFB1, TGFBR2, TH, THOC2, THOP1,
TIA1, TIMP1, TLK2, TLR2, TLR7, TLR9, TM7SF2, TMEM106B, TMEM11, TMEM132D, TMEM59, TMPRSS13, TNF, TNFAIP3, TOR1A, TP53, TP53INP1, TP73, TPH1, TPH2, TPO, TPX2, TREM2, TRH, TRPC5,
TRPM2, TRPV1, TSACC, TSC2, TSKU, TSNARE1, TSPAN31, TSPO, TSSK1B, TSSK2, TTC19, TTLL5, TTN, TWF2, TWIST1, TWNK, TYMS, UBQLN2, UBXN11, UCHL1, UCN, UCN3, UFD1, UGT2B15, ULK4,
UMOD, UNC13A, UNC13B, USH1C, USH1G, USH2A, USO1, USP7, USP8, VAPB, VCP, VHL, VIP, VIT, VPS13A, VPS13C, VPS51, WAC, WAS, WASF1, WASF2, WASF3, WBP1L, WBP2, WDHD1,
WDR11, WDR82, WFS1, WHRN, WNT4, WSCD2, XK, YWHAE, YWHAG, YY1, ZC3H7B, ZC4H2, ZCCHC14, ZDHHC7, ZDHHC9, ZGLP1, ZNF462, ZNF646, ZNF804A, ZNF92

Gene set: Anxiety
Apprehension of danger and dread accompanied by restlessness, tension, tachycardia, and dyspnea unattached to a clearly identifiable stimulus. (Experimental Factor Ontology, EFO_0005230)
Link: https://www.disgenet.org/browser/0/1/0/C0700613
